GNE myopathy
Homo sapiens, Orphanet rare diseases and associated genes

GNE myopathy is a rare autosomal recessive distal myopathy characterized by early adult-onset, slowly to moderately progressive distal muscle weakness that preferentially affects the tibialis anterior muscle and that usually spares the quadriceps femoris. Muscle biopsy reveals presence of rimmed vacuoles.

Identifier: ORPHA:602
Parent terms: is a Disorder of multiple glycosylation; is a Congenital disorder of glycosylation with neurological involvement; is a Autosomal recessive distal myopathy; is a Inclusion myopathy; is a Qualitative or quantitative defects of glucosamine (UDP-N-acetyl)-2-epimerase/N-acetylmannosamine kinase -; is a Syndromic constitutional thrombocytopenia

Associated genes (1):
- GNE (glucosamine (UDP-N-acetyl)-2-epimerase/N-acetylmannosamine kinase): disease-causing germline mutation(s), PMID:11916006 PMID:20301439
